Gene set: H3K27me3 Pancreatic Islets
Species: Homo sapiens
Database: Enrichr library Epigenomics Roadmap HM ChIP-seq
Set type: genes marked by a histone modification in a cell type, from ChIP-seq
Resource: http://www.roadmapepigenomics.org/

Genes (956):
A4GALT, ABCA13, ABHD12B, ACAP1, ACER1, ACHE, ACSBG1, ACSM4, ACSS3, ACTA1, ACTBL2, ACTG2, ADAM12, ADAM19, ADAM30, ADAMTS12, ADAMTS18, ADAMTS20, ADAMTS3, ADAMTSL5, ADCY8, ADCYAP1, ADD2, ADM2, ADORA2B,
ADRA1A, AFF3, AGBL1, AGTR1, AGXT2, AIF1L, AJAP1, AJUBA, ALDH1L1, ALPL, ANGPT4, ANKRD29, ANKRD33B, ANKRD34B, ANKRD34C, ANO2, ANO4, ANO6, ANPEP, ANTXR1, ANTXR2, ANXA2, ANXA2P2, APBA2, APBB1IP,
APC2, APCDD1, APOA2, APOE, ARHGAP40, ARID3C, ARMC3, ARSI, ART1, ARX, ASPG, ASTN2, ATP10A, ATP6V0A4, ATP8A2, ATP8B1, AVP, AVPR1B, AZGP1, B4GALNT2, BAMBI, BARHL2, BCAT1, BCL2, BCL6B,
BEST2, BHLHA9, BMP3, BOLL, BPIFB1, C1QTNF2, C1QTNF4, CA10, CA3, CABLES1, CABP4, CACHD1, CACNB4, CACNG3, CADM3, CALB1, CALD1, CAMK4, CAMKV, CARTPT, CASQ2, CASR, CAV2, CBLN4, CCDC27,
CCDC63, CCL11, CCL13, CCL18, CCL2, CCL3, CCL3L1, CCL3L3, CCL8, CCNA1, CCR2, CCR9, CD177, CD200R1, CD200R1L, CD207, CD244, CD3E, CD3G, CD79B, CDC20B, CDCA7, CDCA7L, CDH11, CDH12,
CDH7, CDKN2A, CDX4, CEACAM1, CEACAM3, CEACAM4, CEACAM5, CEACAM6, CEACAM7, CELF2, CFTR, CGB1, CGB2, CGB3, CGB5, CGB7, CGB8, CGNL1, CGREF1, CHAD, CHRDL2, CHRNA3, CHRNB3, CHST13, CLCF1,
CLDN18, CLDN5, CLEC12A, CLEC12B, CLVS2, CMKLR1, CNFN, CNGA3, CNIH3, CNTNAP2, CNTNAP5, COL11A1, COL13A1, COL15A1, COL23A1, COL24A1, COL4A1, COL4A2, COL4A5, COL4A6, COL6A5, COL7A1, COL8A1, COL9A1, COL9A2,
COL9A3, COPZ2, CPN1, CPVL, CRB2, CRCT1, CREB3L3, CRH, CRHBP, CRISP2, CRX, CSF2RA, CSH1, CSH2, CSHL1, CSPG4, CST6, CST7, CTTNBP2, CXCL1, CXCL12, CXCL2, CXCL3, CXCR2, CXCR4,
CYGB, CYP1B1, CYP2F1, CYP2F2P, CYP4F22, CYP4F3, CYP4X1, CYTL1, DAB2, DACT3, DBH, DBX1, DCAF12L1, DCAF12L2, DCLK1, DDAH1, DDIT4L, DEFB1, DEFB123, DGKI, DGKK, DIO3OS, DKK1, DKK3, DLEC1,
DLEU7, DLGAP1, DLK2, DLL3, DLX4, DMBT1, DMRT3, DNAH11, DOC2GP, DOCK10, DOCK8, DOK5, DPF1, DPP4, DPPA4, DPYSL3, DPYSL5, DRC11, DRD1, DRD5, DTHD1, DUSP2, E2F7, EBI3, EDDM3A,
EDDM3B, EDN1, EDNRA, EGFL6, ELMO1, EMILIN3, EMX1, EOMES, EPHA10, EPHA3, EPHA5, EPHA6, EPHB4, EPHX3, EPN3, EPS8L3, EREG, ESAM, ESX1, ESYT3, ETS1, EYA4, F2R, F2RL3, FABP1,
FADS6, FAM131B, FAM162B, FAM163A, FAM178B, FAM43A, FBN2, FCN1, FCN2, FCRLA, FETUB, FEV, FEZF2, FGF10, FGF17, FGF5, FHL3, FIBIN, FIGN, FLT3, FMO6P, FOXA1, FOXD4, FOXD4L1, FOXD4L3,
FOXD4L4, FOXD4L5, FOXD4L6, FOXI1, FOXR1, FRZB, FSTL3, FSTL5, FUT9, FXYD1, FXYD3, GABRA2, GABRA3, GABRA4, GABRA5, GABRB2, GABRG1, GABRG3, GABRQ, GALK1, GALNTL6, GALR3, GAS2L2, GAS7, GCKR,
GCM2, GFPT2, GFRA2, GFRA3, GH1, GH2, GHRH, GHRHR, GHSR, GIMAP7, GIPC3, GJA1, GJB4, GLB1L3, GLDC, GLI3, GLP1R, GLT1D1, GLYCAM1, GMNC, GNA14, GNAL, GNG11, GP5, GPM6A,
GPR139, GPR20, GPR25, GPRC5B, GPX8, GREM1, GRHL2, GRIA1, GRID2, GRIN1, GRIN2B, GRIN3A, GRIN3B, GRM7, GRP, GSC, GTF2A1L, HAO2, HAPLN1, HAS2, HBB, HBD, HCRTR2, HEPACAM, HES7,
HEY2, HHEX, HHIPL1, HK2, HMCN1, HOXA10, HOXD1, HOXD13, HPGD, HRG, HS3ST1, HS3ST6, HSPB2, HTR1A, HTR1D, HTR6, HTRA4, ICAM5, IFITM1, IFITM3, IGDCC3, IGF1, IGF2, IGF2BP1, IGFL2,
IGFL3, IGFL4, IGFN1, IGLL1, IGLL5, IKZF1, IL11, IL12A, IL12B, IL17C, IL1RAPL2, IL21R, IL27, IQSEC1, ISLR2, ISM2, ITGA4, ITGA5, ITGAM, ITGB2, ITGB4, ITPKA, KALRN, KAZN, KCNAB1,
KCNG2, KCNH8, KCNIP1, KCNIP4, KCNK4, KCNMB1, KCNN2, KCNQ4, KCNV1, KEL, KHDRBS2, KIAA1217, KIRREL3, KLF2, KLHL1, KLK13, KLK4, KLK9, KRT71, KRT74, KRT83, KRT85, KRTAP12-2, KRTAP12-3, KRTAP5-10,
KRTAP5-2, KRTAP5-5, KRTAP5-7, KRTAP9-2, KRTAP9-3, KRTAP9-4, KRTAP9-6, KRTAP9-7, KRTAP9-8, KRTAP9-9, LAD1, LALBA, LAMA2, LAMA3, LAMA4, LAPTM5, LATS2, LAYN, LCE1B, LCE1C, LCE1E, LCE1F, LCE6A, LDHAL6A, LDHAL6B,
LDHB, LHB, LHCGR, LHFPL3, LHX1, LHX3, LIF, LIM2, LIN28A, LIN7A, LIPN, LITAF, LMO3, LOXL2, LPCAT2, LRFN5, LRG1, LRP2, LRRC15, LRRC18, LRRC25, LRRC30, LRRC3B, LRRN2, LRRTM1,
LRRTM3, LUM, LUZP2, LY6H, LYPD4, LYZL6, MATK, MATN3, MCAM, MCOLN2, MEGF6, MEOX2, MET, MFAP2, MFSD2B, MGAT3, MGLL, MGST1, MIP, MIR124-1, MIR137, MIR152, MIR206, MIR34B, MIR34C,
MMD2, MME, MMP3, MOGAT1, MOS, MOXD1, MRGPRX2, MRGPRX3, MS4A7, MSC, MSRB3, MT1X, MT2A, MT3, MT4, MTHFSD, MTNR1A, MUC15, MUC5B, MYBL2, MYF5, MYO1H, MYO7B, MYOCD, NANOS2,
NCAM2, NCKAP1L, NCKAP5, NCR1, NDNF, NEFH, NETO2, NFATC1, NHLH1, NHSL2, NID1, NKAIN2, NKAIN3, NKX2-1, NLRC3, NLRP12, NMBR, NOBOX, NOTCH1, NPAS1, NPBWR1, NPHS2, NPNT, NPPB, NPPC,
NPW, NPY, NPY2R, NPY5R, NR5A1, NRXN3, NT5E, NTN3, NTNG1, NXNL1, NXPH2, OAS2, OBSCN, OLFM3, OLFM4, OLFML2A, OPALIN, OPRM1, OR10A6, OR10G2, OR10H3, OR10H4, OR10V1, OR10W1, OR11H6,
OR13J1, OR14C36, OR1A1, OR1A2, OR1F1, OR1F2P, OR1M1, OR1N1, OR2A12, OR2A25, OR2B2, OR2D2, OR2K2, OR2W1, OR2Z1, OR4D2, OR4K2, OR51B2, OR51B4, OR51I1, OR52A5, OR52B4, OR52E2, OR52L1, OR52L2P,
OR52R1, OR5AP2, OR5AU1, OR5L1, OR5L2, OR5P3, OR6B2, OR6B3, OR6F1, OR6K2, OR6N2, OR6P1, OR6Y1, OR7D4, OR7G3, OR8A1, OR8D2, OR9G1, OSBPL1A, OSMR, OSR1, OSR2, OTOP1, OVGP1, OXR1,
OXT, P2RX5, P2RY2, PABPN1L, PADI4, PALM3, PAQR5, PATE1, PCDH10, PCDHB13, PCDHB2, PCDHB8, PCDHGA2, PCOLCE2, PDE4B, PDZRN4, PENK, PF4, PF4V1, PHLDA2, PIK3CD, PKD2L1, PKHD1L1, PKP1, PLA2G2D,
PLA2G2E, PLA2G3, PLA2G7, PLAT, PLCD1, PLD5, PLEKHA8, PLEKHA8P1, PLTP, PLXDC2, PMAIP1, POMC, POPDC1, POU2F2, POU4F3, PPARG, PPBP, PPFIA4, PPP1R17, PPP1R1B, PRDM1, PREX2, PRKAG3, PRM2, PROM1,
PRR16, PRR23A, PRR23B, PRR23C, PRSS33, PRSS50, PRUNE2, PSG1, PSG3, PSG4, PSG6, PSG7, PSG8, PSG9, PSORS1C2, PTCHD3, PTGDR, PTGER3, PTPN14, PTPRE, PTPRR, RAB42, RALYL, RARB, RASGRF2,
RASGRP2, RASL10A, RASL12, RASSF1, RASSF10, RASSF2, RASSF9, RAX, RBM20, RBMS3, RBPJL, RCSD1, RDH16, RELN, RETN, RHBDF1, RHOJ, RNASE10, RNASE11, RNASE12, RNF182, ROR2, RPL39L, RSPO2, RTP2,
RYR1, S100A7, S100A7A, S100A7P3, S1PR1, S1PR5, SAA1, SAA2, SAA4, SCARF2, SELPLG, SEMA3C, SEMA4A, SEMA6A, SEMA6D, SEMG1, SEMG2, SERINC2, SERPINB10, SERPINB12, SERPINB7, SERPING1, SERTM1, SHC4, SHCBP1L,
SHE, SHISA3, SHISA8, SIGLEC10, SIGLEC11, SIGLEC16, SIRPB1, SIRPG, SIX1, SIX2, SLC10A4, SLC15A3, SLC16A3, SLC17A6, SLC1A2, SLC22A3, SLC24A5, SLC26A5, SLC28A1, SLC2A14, SLC2A3, SLC2A5, SLC30A10, SLC37A2, SLC41A3,
SLC44A5, SLC47A1, SLC47A2, SLC4A11, SLC4A4, SLC5A5, SLC5A7, SLC6A13, SLC6A15, SLC6A7, SLC7A10, SLC7A11, SLC9A3, SLCO2B1, SLFN11, SLFN12, SLFN12L, SLFN13, SLIT2, SLITRK3, SLITRK4, SMCP, SNAI2, SOSTDC1, SOX14,
SOX2, SOX7, SP7, SP9, SPACA1, SPACA3, SPAG6, SPARC, SPATA19, SPATC1, SPESP1, SPHKAP, SPIB, SPOCK2, SPOCK3, SPTBN5, SRD5A2, SRPRB, SSPN, ST6GAL2, ST8SIA4, STAC, STC1, STEAP4, SULT2A1,
SVEP1, SYCP1, SYNE1, SYT1, TAAR6, TACR3, TAL2, TAS2R16, TAS2R40, TBPL2, TBX4, TCF23, TCF24, TCL1A, TDRD9, TF, TFAP2A, TFPI2, TGFBR2, THBD, THSD1, THSD7B, TLR2, TM4SF20, TM4SF5,
TMC3, TMC5, TMC7, TMEFF2, TMEM114, TMEM132E, TMEM202, TMEM213, TMEM215, TMEM26, TNFRSF10A, TNFRSF10B, TNFRSF10C, TNFRSF10D, TNFRSF25, TNFRSF8, TNFSF8, TNNT1, TP73, TPBG, TPM1, TPO, TRHDE, TRHR, TRIM15,
TRIM36, TRIM54, TRIM58, TRIM67, TRIM71, TRIML1, TRPA1, TRPC2, TRPC4, TRPC6, TRPC7, TRPM3, TSHZ2, TSPAN11, TSPAN18, TSPEAR, TTBK1, TTC29, TTC9B, TTLL2, TYR, UCMA, UGT1A3, UGT1A4, UGT1A5,
UGT3A1, UGT3A2, UNC45B, UTF1, VASH2, VGLL3, VIM, VIPR2, VSNL1, VWF, WDR86, WFDC12, WFDC5, WFDC9, WIF1, WNT3, WRN, XKR5, XYLT1, ZAR1, ZCCHC12, ZCCHC18, ZFP42, ZFPM2, ZG16B,
ZMAT4, ZNF385B, ZNF648, ZNF683, ZNF804B, ZPBP2
